# formation

Organism: Homo sapiens
Source: Harmonizome dataset GeneRIF Biological Term Annotations
Set type: biological term
Association: gene-biological term associations from literature-supported statements describing functions of genes
Measurement: association by literature curation

The chemical reactions and pathways resulting in the formation of substances; typically the energy-requiring part of metabolism in which simpler substances are transformed into more complex ones. (Gene Ontology, GO_0009058)

Genes (2834):
NF2, SMG1, BCOR, MCM4, ASF1B, TFPI, LCN2, NCOA4, CRK, CAMK2G, VHL, CASK, TAF5, RP2, DNAJC6, CXCL8, IGF2BP1, FLG2, NPHS2, MICB, MAP2K1, ITGA2, RIPK3, PIK3CB, IGFBP2,
TTN, IGL, NOS1AP, EZH2, MDM4, SELP, KRAS, NFATC2, PTGER3, MIR375, RIGI, BMP10, MAP1A, CGB3, PDE4A, TRPC7, OGG1, EFEMP2, RAP1GAP, CBS, TBC1D5, TNFRSF11B, C1D, PPP1R1B, RGR,
SCG2, SMC1A, KIAA0586, CAPNS1, CAPN1, SPRY1, SLAMF1, GABARAP, PPM1D, IL12RB1, BAMBI, ZEB1, MME, CLDN4, PRKAR1A, MAPK1, ASZ1, SIN3A, PI4KA, FBN2, RPRM, FCER2, TIRAP, MSN, YARS1,
SF3B1, ADARB1, IRGM, NUPR1, HBB, BCL2L13, EDN1, ATG2A, PTBP1, MIR185, MIR23B, MYO6, GLMN, AKT1S1, TFAP2A, TEAD4, RNU4ATAC, ANKH, STXBP1, BRD7, APOC2, JUP, PEBP1, PTPRJ, CSN2,
MIR145, RHOBTB2, APTX, PRDX3, CLEC1B, SCRIB, EIF2B5, FAAP24, PLEK2, MIR140, COL6A2, DDX5, VCL, TCAP, ALOX5, GAST, RELA, P4HA2, FOXN3, ABCC4, OSBP, PPARGC1A, SYT1, NRAS, EPN1,
ATG12, LOXL1, C1QBP, HP, MARK2, APOBEC3G, PRKDC, CCNA2, TRPV1, DEFA5, ITGA11, COIL, ERVW-1, SH3KBP1, TPO, IRF8, UBE2V2, VAMP7, DYNC1H1, PXDN, ESR1, NCOA2, EPHA4, WAC, CD274,
FA2H, IL33, NGFR, SHH, PDGFA, PFDN5, LAMC2, BMP4, ZNF384, GNAS, SVIL, PLCG1, FLNB, PIK3CA, GNE, EMD, RFC1, PALB2, NEFM, FHL2, NUCLEOLIN, DNAJB14, HYAL1, MIR21, HOXA5,
C3, PKLR, C1QTNF5, CYP3A51P, GRB10, PLEKHF1, CALM1, ERCC1, MAPK6, MSH2, BFSP2, NEXN, ELANE, E2F7, ADORA3, SETD7, LDLRAP1, FTH1, COL3A1, ERBB4, TAB2, NBR1, TGFBI, DAAM1, SMAD2,
MAPK9, STIL, HBA1, CXCR3, ADAMTS7, CTBP1, MYO7A, NECTIN1, KCNMA1, RAG2, MIR205, TAFAZZIN, CUX1, S1PR5, ADRB2, TRIM32, INCENP, SLC27A4, KIF14, PABPN1, EIF1AX, NPM1, NBN, LMNB2, MALT1,
MYL2, POLR1B, FOXL2, CD80, ACSS2, GPSM1, ANKRD28, TGFB1, RAB8A, PCNA, CCK, IL17RB, DIAPH2, ACVR1, ZP3, TCF7, EYA1, F2, PGR, AGTR2, CTNND1, GBP1, SPI1, MIR10B, TTC28,
NCSTN, PKHD1, PRDX2, EXOC6B, APLNR, DBN1, SSH1, PTPN1, CSNK1D, FPR1, EREG, FER, LLGL2, CYCS, ATAD3A, VASN, SEC31A, LAMA4, DRD5, IL1A, CCKAR, MST1R, CD47, CTSZ, UBD,
TGM1, SIX1, FARS2, CASP14, EDNRB, B4GALNT3, CR2, PACS1, DTNBP1, TSC1, CORO1B, PDE1A, ACHE, CDC73, LIMA1, RNH1, CDH8, SMAD5, TERF2, ELAVL1, CYB5R3, TUBG1, ITPR3, LCP1, NECTIN3,
IDH2, AGTRAP, SNAI2, TNFRSF1A, CCL2, CDT1, REN, SEPTIN9, PEX5, DMD, RPS6KB1, RNPC3, PCMT1, SPTA1, DSG3, SFPQ, TAS2R1, IL6, CXCL14, PGLYRP1, IFNA2, LETM1, SPARC, VPS4A, IGF1R,
NRXN3, ABHD5, CD40LG, COL2A1, CES1, STIM1, GSTP1, ATG7, CBX1, COL18A1, OPTN, SH2D1A, SNX4, KCNJ2, WDR18, LIG4, MASP2, HSPA1A, ALDOA, TAOK2, SLC25A20, CYP4Z1, P2RY12, HPR, CCP110,
DPP3, EIF5A, PRKACA, SRSF2, FIGLA, PECAM1, GLI1, PPP1R9B, F13A1, MIR93, MAP4K2, GJB3, PLA2G2A, PLK1, KRT18, AHR, TAC1, TRAF3, CFLAR, CHP1, RELB, TLR3, HSPA4, H3-4, PDXP,
TBP, MBD4, LALBA, MTHFR, FAS, PRKAA1, CPT2, GBP2, ACKR3, PARD6B, MYL9, RO60, SLC40A1, VAV1, BAX, CLIP3, WWTR1, GRN, CDK5RAP2, ADA, FLG, TLR9, ABCA8, NCF1, PSEN1,
TPPP, PTPRF, AKR1B1, SLC27A1, MPG, TCF4, XIAP, FSCN2, MIR383, FZD9, APOD, SLIT3, TNXB, CYP2C9, SUPT20H, PAX6, SHROOM2, RNF31, XPA, BDKRB2, LACRT, ADIPOR2, IQGAP1, SNX18, LIPG,
TOLLIP, CEP290, EPS15, TOX4, MGMT, STAT5A, PSMB8, ARF1, SEMA7A, WNT3A, MIR200B, CTLA4, KIF2C, CHRNB4, KSR2, EIF4E, RARA, NFATC1, CBR1, CISD1, SUZ12, POR, UGT2B15, PTCH1, SFRP1,
CPB1, SEPSECS, GJA1, MPST, ATG5, TP63, MT2A, RAP2A, ABCG5, SLC2A4, SMAD3, MYL7, YWHAE, HRH4, ATG2B, HNF1A, NEAT1, ABL1, PLCD3, ADH1A, VDR, CYP27A1, EIF3A, CDSN, POLG,
OSBPL9, AURKA, PTPRT, MAPT, RAB4A, OFD1, BMP1, MIR302A, QRSL1, PRMT5, VCP, ACAN, MAGOH, PDYN, ANKLE2, LAMA5, GSTT2, RANBP2, UGT1A8, ILK, MMP3, KIF5B, GCM1, SMC3, CCNT2,
PRKX, LRP10, HDGF, KITLG, PPARA, IL2, CAT, PRKD1, MAPK3, CREB1, PDGFD, PRDX6, UGT1A7, CD151, SLC12A5, GATA4, IGF2, ANXA10, EIF4EBP1, IFI16, POLH, PTMA, TAF3, EIF4B, WDR72,
HBG1, ANGPT1, XPO1, MIR301A, ORC1, CYP8B1, DDX54, AKAP9, IL5RA, ZPLD1, AGRN, RAB5A, TRAF2, CTAG1B, CXCR1, PARVB, ITLN1, CCAR2, CEACAM1, CBFA2T3, RGS14, TBCE, KIAA1328, CD59, DHRS2,
FGA, LAMTOR5, SDHD, SPINK1, DUSP12, PACRG, ANXA5, PPHLN1, SPHK1, TNFRSF1B, SMN1, BRAF, ATXN10, KIF22, CDKN2C, TUBB2B, SLC28A3, ADAR, SH3PXD2A, MAP9, FOXM1, DCC, PTPN6, GNAI1, THRA,
NFASC, NUP88, MSI1, STAM, TRIO, TAF1D, SPAG4, MAPK12, MIRLET7B, PELP1, DAPK2, CHGA, EXT2, PFKFB3, VEGFA, SUMO1, GABRA1, BCS1L, CAMK2D, ANGPTL3, NONO, MYB, DRD2, DEFA1, PIBF1,
CHRNA4, TEN1, CCDC88A, SUMO2, CCR2, GPI, APEX1, MOCS3, FNBP1L, NUP160, CBFB, CD226, GH1, TSLIG1, ADIPOQ, UBE2N, ATG14, VIPR1, PIP5K1A, ADH1C, CD52, SIRT7, CTCF, MAPK8, HNRNPK,
RAPGEF3, IHH, FCHO1, MTOR, ALPL, RBX1, IPCEF1, PYCARD, FMR1, CBX5, MICA, CDHR5, TFAP2C, DPYSL5, PRKCB, MYOG, STUB1, ABCA4, ESRRB, KRT79, SULF2, CDK16, ATXN3, PTRH2, HSPBP1,
UGT1A9, CLIC1, HNRNPUL1, COL4A2, CTTN, TAL1, SYP, NKX3-1, BMP6P1, IL23A, DCSTAMP, SERPINB5, RNF19A, SLPI, ETV6, LHX8, TCF23, RAD51, COL6A1, F11, G0S2, LEPQTL1, TERF2IP, CXCL1, CYP2D6,
FLNC, RNF212, GDF5, APOE, MAP2, MAGED1, MMP8, BUB1, CDC42, PDCD1, BSG, IQCB1, THOC5, DCLRE1C, KIF13B, MYO5A, SGCD, THSD4, ZBTB47, MTR, CTNNB1, HGF, RAD17, PRP4K, THNSL2,
IDO1, SCD, TET1, GP1BA, PICK1, NYX, SNRPD3, ERO1A, AGAP2, MAPK7, CDH1, TRPV4, DLX2, TP73, BAG3, AMOTL1, S100A13, ARHGAP1, SIRT1, PTH, FLT4, CYSLTR2, ID1, HOPX, MYOC,
USH1G, TOPBP1, PTK2B, CLEC4G, CUBN, EFEMP1, CTNND2, KCNH2, SIRT2, POC1B, TJP2, CD2AP, FGF7, ACVRL1, SDCBP, GRIN2A, CADM1, MAG, MMP7, MIR509-3, ORAI1, EPHA2, TXNDC12, BMP15, KDM4A,
RHOQ, MAD2L1, TBX5, LSR, RNF168, GOLM1, CYP19A1, IGFBP1, RTKN, MAPK14, PLTP, LTC4S, LGALS1, CHIA, TSPO, COL6A3, MIF, RCOR1, NANOG, RNASE1, HHEX, KCNA3, NR2F1, SPTLC2, RUVBL2,
FZD6, PRRC2A, MYO1B, LIPC, SLC51B, BCHE, GPR4, ATF7IP2, CSPP1, MKS1, ROCK1, VKORC1, NMU, SNCA, DDIT3, CCNDBP1, CHRM1, MAGI2, AKT2, CYTH2, BIN2, ATOX1, BST2, CSK, SPHK2,
WTIP, LYN, F12, PLEKHG6, SAA1, F9, RHOA, PRPF40A, MATN3, HMOX1, ARF6, HCK, RAD52, NLRP3, CEP162, ADIPOR1, TLR4, RAB18, IL17D, TK1, SAMD4A, SLC11A1, PLAGL2, FHIT, SH3GLB1,
GEN1, CTC1, RNPS1, OPRD1, CLDN2, WIF1, C7, PPIA, KHDRBS1, NODAL, PLA2G4A, AFTPH, ZBTB7A, CEP152, WASL, VIP, FGFR3, LMNB1, NOS2, RTN3, RECQL5, RAD18, S1PR2, PPARG, BMP2,
TGFB1I1, H3C1, ITGB7, MMUT, MCM2, MYD88, MAVS, ID2, TRIM33, LRRK2, RAD1, MTSS1, CFH, PNP, BACH2, MYH10, FGFR4, NEURL4, TSC2, TNFSF15, MECP2, SIRPA, LAT, FEZ1, SCN8A,
FCGR2A, RUVBL1, HTR4, FANCG, MIR663A, MIR195, THPO, RAB3D, NCR3, PAFAH1B1, SOX10, CTSK, GRM1, LRP2, WIPI2, MSR1, LOX, VASP, USH1C, PANX1, CAD, KLKB1, OLIG2, BCL2L2, MDM2,
LRP6, LAMP2, SMPD1, HMGB1, THBD, IGK, PAWR, SFTPA1, VTCN1, ARHGDIB, NOX1, PON1, SDC1, HAND2, HOXB2, HOXA4, GLRA1, PLEKHA8, GPR37, GBF1, CYP21A2, ID3, PLAG1, CDH3, HSF2,
CKAP2L, HRH2, P4HB, CNOT8, MIR132, GP6, ASF1A, CASP10, RPA1, CIDEA, CD34, BAP1, SFRP4, GFRA2, ITPKC, CLTCL1, AFAP1, ACTL6A, MSLN, SPAST, DNM3, MAP1B, RTN4, NME1, CLASP2,
CHST14, RPE65, RBBP8, WNT5A, BRCA2, CALR, AHI1, ROR2, ISCU, PLAU, EDC3, MBNL2, C4BPB, RAB10, HEY1, APH1A, CSNK1A1, SNX8, CCNB1, PDGFC, EP300, APAF1, SLC20A1, F11R, APOA2,
ATL1, ERG, CDKN2A, TRIM5, TLN1, SPP1, MEG3, COL1A1, CENPC, KIN, TBC1D21, IRF7, ATG16L1, KLK1, UBE2I, RBP1, HLA-C, UBTF, NEK2, CIZ1, NR3C1, CDH13, KYAT3, IL18R1, PROS1,
CKAP5, SPTLC1, PIAS1, CD86, PMAIP1, TXNRD1, GCG, SACK1H, CA2, NR5A2, YWHAG, CKS1B, CPAP, ARNT, GPSM2, RDX, STK11, PABPC1, RASGRP1, AGXT, MARVELD2, S100P, ALOX12B, RBBP5, NF1,
DNM1L, MMP2, SLC9A1, TREX2, PIAS4, CRHR1, PDIA3, ENAM, ECT2, GIPR, RBM14, PTPRG, AHCYL1, ARHGEF6, YWHAQ, PAG1, NOTCH3, TOPORS, TPX2, TXNIP, MBD6, IL18RAP, NUMA1, CYFIP1, HTT,
IST1, TNPO1, UGT1A, TBX3, GCNT1, TRPV6, CRYBB1, NDEL1, FOSL1, DIAPH1, PCM1, FOXA2, SNX10, ARL13B, CLTB, FANCD2, MMP12, HDAC4, LDLR, DCTN1, BMP7, E2F4, NELFE, CCR7, HSP90AB2P,
MIR16-1, DRD1, NDRG1, CDK5, L1CAM, AIF1, BCL3, MMP13, BCL2L1, STMN1, PDCD10, MCM3, SCARB1, TF, NOLC1, LYZ, EHMT2, ITGAE, UNG, NOXA1, HABP2, TGFBR1, CHRNB3, HNRNPA1, IL7,
PKN2, SELE, CALD1, TWIST1, PAF1, PLP1, CDX2, SOS1, ITGAL, CERS3, NACC1, ZFYVE16, ALDH1A1, DSC2, SLC51A, CHIT1, PODXL, FTMT, DAZL, MAP3K2, CYP2A6, ZC3H12A, DHCR24, DICER1, LCAT,
GC, PIDD1, INS, FAF1, HOXA9, SH3PXD2B, CSNK2A1, TICRR, CRYBA1, KMT2A, UGT1A1, SEMA3F, GJB1, CRCP, TICAM1, CDC34, LGALS8, HSPA5, FRAT1, MUC16, DYSF, EPOR, CD46, TFDP1, TRPC3,
BTK, STAT1, ACTA1, PTGER2, ERBB2, ACYP2, FZD1, TCP10L, INF2, KCNS3, FGD5, NFE2L2, MLH1, EGFR, SRC, EPCAM, PACSIN2, PIK3C3, NUP153, BRCA1, GNAI3, PRKCD, PTHLH, NRGN, SMAD1,
PRDM16, PPCS, PRPH, VAMP3, MAPK8IP1, YIPF5, PRKN, SNAI1, MIR141, CSF2RA, RTN4R, TM4SF1, DDC, SORBS2, CD40, NLGN2, PRL, APOC3, CXCR4, CSF1, TIMP3, ANK2, HTRA2, POLB, MUSK,
IKBKB, CD48, MYC, FLT3, HES7, ADGRL4, NOS1, ALAS1, ACP3, HPGDS, APC, IL2RG, CENPA, CLTA, IL17A, FGFR2, GSK3B, RUNX1T1, TM4SF5, CSNK1E, MBP, FHOD1, AHSP, HPSE, OGT,
COL5A2, BACE2, SOST, AQP4, DIRAS3, CGA, MYO5B, CRADD, SMARCB1, PTK2, FERMT1, SMARCA4, KLF5, PIGL, F2RL3, PDPK1, ATP6V0A1, ZNF148, UIMC1, TUBB3, C1QTNF3, BUB1B, IRS1, DUSP6, UMOD,
SLC5A5, RPS6KA6, ECRG4, ICOS, NCOA3, ADAM22, DDX6, TSPAN8, DHH, SLC38A2, DLC1, TOP1, BTRC, ALPG, USP16, THRB, TGFBR3, C1QA, PCDH11X, COL4A5, FGF2, AFAP1L1, PLCD1, BLM, GGCT,
ST8SIA2, EARS2, MLF1, PSMA7, KPNB1, TSG101, ZAP70, API5, CD70, F10, IGFBP3, PALLD, NHLRC1, COMT, TOP2A, SRPK2, PARD3, PTGIS, TNFAIP6, FOXO4, CEP76, RMI1, PLD2, BMPR1A, CASP3,
WAS, GLRX, SLC22A2, PPIH, AZI2, CD82, YY1, MALAT1, PLA2G6, DLX3, MYLK, UVRAG, GPBAR1, CRIM1, PRC1, ESPN, NTRK1, EFNA4, SRSF1, PLD1, CD200, DNMBP, CNTN2, CBLL1, CHRNB2,
MMP11, CEBPB, CHRNA7, ITGA3, ABCB4, TNFSF12, RHOJ, ATF6, AP2M1, RFTN1, SERTAD3, TARDBP, SIAH2, DHRS4, FOXP3, XYLT1, PITX2, VASH1, ZNF521, PKD1, EMCN, ACTB, BAK1, FGL1, SP1,
OGFOD1, TNFRSF6B, PDGFB, OLFML2A, TPP1, CDK11A, NFU1, HFE, VEGFC, NFIC, FCAMR, DBR1, FLNA, SGCA, MCM7, FOSL2, ITPR1, SLIT2, LMAN1, AURKB, SYTL2, SGPL1, NFE2, CD5, FOXO3,
MIR181A1, MSTN, APOM, OPHN1, MEFV, SEMA3A, ARHGEF12, ARTN, CADPS, PAK3, RNASE4, ALDH2, GJA8, RS1, DNM2, PLK4, F8, TACR1, BPIFA1, KIAA0319, PAK1, PAPPA, UTS2, AGTR1, DOK7,
HIF1A, SNX33, KCNB1, ABO, GABBR1, HVCN1, ABCB1, MLKL, NGF, ARHGEF7, HLA-DRB1, FKBP1A, CPM, CDHR2, ARIH1, AQP1, SHC1, EIF2AK2, NTN4, NKX2-5, PNKP, NOXO1, DFFB, MTF1, RBFOX1,
MEOX2, TLR6, TPMT, PIK3CG, PLAAT4, VPS33B, MCAM, NUB1, NCOR1, MAPKAPK2, EPHA5, KLF4, LAMTOR2, TLR1, MTCH1, TEX10, TNFSF14, RAB35, SGCB, ATP2A2, CASP6, RAP1A, SLC22A1, PLA2G7, CST6,
SRPX2, EGF, FGG, AKT1, AGT, SYK, PSIP1, RACK1, RLN1, G3BP2, TERC, TIE1, CAMTA1, SEC63, PIP, NAT2, BIRC3, IL2RB, PLPP3, S100A8, CD9, CX3CL1, SELPLG, ENOX2, AMBP,
USP15, AXL, GRK2, ZBTB16, PTEN, TNFRSF10A, SMAD4, SERPINE1, S100A9, COL17A1, CRLF2, DLG4, WASF3, SOX2, CASR, TGM2, UNC119, NLGN4X, GOLGA2, RAB5B, PVR, ANG, SNX2, TRPC1, EPO,
TNF, GRP, PDIA2, MUC1, RPRD1A, DYNC1LI1, PAK2, UCP2, TUBB1, WNT4, RASA1, FN1, TNFSF13B, NR4A3, MAPRE1, GDF15, MIRLET7I, PROZ, CEMP1, FHL1, CXCL16, GATB, CKLF, COL1A2, CCR5,
IL11, TMEM140, LHCGR, GMDS, PFDN2, PHF8, PDX1, CFL2, CAMP, TUBB4B, SULF1, CLMP, SLC25A5, PTPN5, CASP7, SNX6, NPC1, SELL, HRG, TMSB4X, SEMA3B, PRLR, ADGRB3, HOXA1, ARHGAP21,
FGF23, DCXR, YWHAZ, CYBB, PINK1, CDH11, IL18, CHUK, APOH, PTAFR, CYP17A1, PKP3, CYP2E1, CHMP1B, SOD2, CD44, RNGTT, SMAD7, COL5A1, ITGA5, MIR125B1, SLCO1B1, IL1RN, HIP1, CD24,
FGF10, SFTPB, SREBF1, XRCC4, ABCG8, CD14, CCN1, ABRAXAS1, GOLPH3, VTN, PSMG3, ALB, STAT6, DPY30, RALA, MCC, RBFOX2, DAZ1, PRNP, OSBP2, STAT3, ALK, ATF7IP, RAN, MIR92A2,
BLVRA, CRIP2, CHAF1B, HDAC6, ANXA2, ACTR2, PROM1, RAF1, CFL1, EFNB2, DISC1, ESPL1, BSCL2, ABAT, PMEL, DDX11, TRAF6, TTBK1, CHEK1, GZMB, BAIAP2, APOA1, DPP10, PCDH11Y, EIF4H,
FOXO1, MSC, RNF2, SRGAP3, EOMES, XRCC2, TTK, POU5F1, TMEM67, ITSN1, PRTN3, NCKIPSD, IFNB1, MIR200A, CDK4, IL2RA, RFC2, MSH6, FLOT1, BTG2, CTSL, CRYGD, ASH2L, HINT1, PDGFRB,
MIR125B2, MBNL1, DDX39B, NREP, TRAP1, TLR5, GJA4, CIDEC, CD209, IRS2, VAPA, DNMT3A, HNRNPR, GRIN2B, TXN, IL7R, CD3E, STAR, UGT2B10, SNX1, ATG12P1, HAO1, APBA1, GPER1, RLN2,
SNAP25, IKBKE, PDE8B, IFNG, SERPINA1, UCP3, HS3ST1, GPSM3, PXN, KMT2B, TYK2, CCNE1, RGN, FUS, CFTR, PLA2G5, CTNNA1, CYP7B1, EML4, AQP8, XBP1, PDGFRA, GPR39, HLA-G, DUSP4,
ARHGEF25, CXADR, FOXE1, HOXA6, PIM1, GLUD1, FXN, CNR2, SULT2A1, UGT2B7, CAPRIN1, XDH, CHMP4B, CYP2C19, ELK1, ODF2, SMO, PKD2, CDC14B, ZEB2, C2, TPSAB1, LRRC7, AP3B1, RAB33B,
RAB27A, OCLN, NFIB, PTPN23, CCL26, MIR138-1, RNF8, SLC6A6, RXRA, MC4R, MTA1, ADCYAP1, BMI1, CCL3, GAK, RHOF, CYP3A7, DECR1, DSC3, RMND5A, CD19, TOR1A, SERPING1, GALNS, ADAMTS1,
PTP4A3, MEN1, ITGB2, FILIP1L, ASPM, INSR, ACTA2, TXLNA, MARCKS, UFM1, NKX2-1, TNFRSF10B, ABHD16A, AXIN1, IL17B, LGALS3, PCDH10, LIME1, HAX1, IRF5, IL32, GLP1R, STEAP2, MYH9, SCG5,
AHCTF1, ARHGEF5, XRCC3, DMC1, ATOH1, IGSF8, PRKG1, BARD1, ATM, SLC7A1, MIR378A, DSP, CDC42BPB, SHOX, KLHDC8B, CDK1, PARP1, PTGER1, ABCA1, KIFC1, PRKCQ, MDC1, OTULIN, POT1, WDR5,
VIM, BMPR2, ESD, ELF3, GIT1, SPTB, KISS1, JAK3, MIR490, ITGB5, UBA1, HSPB1, CRB3, IL22, SLC8A3, LPA, LNPK, MAP4, IRAK4, SMYD3, CD81, SEPTIN2, LTF, ARHGEF1, DYNC1LI2,
PARM1, DBNL, FGB, APP, CLINT1, SYNJ2, DPP9, RUNX2, NDP, TGFB3, SH3YL1, SLC24A4, S1PR1, GRIN3A, AFP, PRSS50, CTSB, RNASEH1, NRG1, CDH4, CNTROB, CXCR2, RIPOR2, G6PD, EEIG1,
CEL, RHD, METRN, THBS1, MMP9, AIP, S100A10, PQBP1, CCND1, CEP135, TERT, DPP4, TBK1, OLIG1, ODAD3, CLDN3, ALAS2, KDM4B, NEK7, C5, ENAH, NME7, IBSP, OAS3, GLI2,
CTNNBIP1, NQO1, IFITM1, FGF19, COL7A1, WNT1, OXA1L, TCF7L2, PROC, ERP44, DIABLO, FCGR3A, SEPTIN4, ATF2, LY96, UBE2D1, RAB7A, RCC1, HINFP, SH3BP1, HSF1, TRIM22, MYH11, SLC31A1, SIRPG,
INPPL1, ANGPTL4, FOXC2, AQP9, CCL18, ZFAT, ADAM10, RASSF5, PRKD2, IDH1, YAP1, HAS2, FBLN7, SKAP1, RBM6, CCM2, EEF1A1, ADGRB1, CCN3, KRIT1, FAT1, TRPC4, BCL2L11, IL1R1, SQSTM1,
FAP, CDH5, FURIN, DLK1, MSH4, TGFA, ATP2C2, EIF4ENIF1, NR1I2, GNA12, GP9, PLAT, AMPD1, MMP1, EIF3E, FSCN1, RAB11A, GSPT1, PRKCA, PDPN, TUBGCP5, ZYX, ST14, RDH12, POU2F1,
OXT, KANK1, MBD5, PF4, AHSG, GRB7, BCAR3, GJB6, SENP6, GOSR1, LPAR3, SOX21, WT1, PTK7, MAP3K5, PSMA4, AKR1C2, PPIE, FYN, PAK4, TAB1, DNAJB1P1, CD36, GRIN1, IGF1,
POLR3B, RAB32, CHMP2B, TNS4, SNRNP70, MIR452, GATC, THSD7A, SMIM1, MACC1, FCN1, MIR29A, GRM5, SOX18, MISP, DSG1, F7, MAEA, ADAMTSL4, HBEGF, ANGPTL2, IL4, TSHR, HNRNPDL, RBL2,
EPM2A, AGO2, GORASP1, MCL1, LRP4, SNAP29, NUP62, SNCG, VEGFD, NOS3, KIF11, GTF2B, GPR68, TAF6, PON3, UBQLN1, KAZALD1, TMPRSS2, CLU, ICAM1, PSG1, POMC, P4HA1, ICAM3, RPS6KB2,
KPNA2, CPB2, KIT, ARG2, BACE1, ROCK2, OBSCN, CYP1B1, NECTIN4, GSTA4, SDC4, GRB2, PLCH2, UBE3A, UHRF1, SULT1E1, SCOC, ATP4B, CD244, AGPAT3, HSP90AB1, PLAUR, PROX1, ARAF, USO1,
ALKBH8, DDA1, SERPINB2, RHOD, TFAM, ARID1A, SETMAR, MIR30A, PRKACG, CACNA1C, PON2, SERPINI1, IL1B, BCL2, CYP1A1, PROK1, GGH, ADH1B, S100A4, ATG13, CUL1, RYR2, STX1A, ANGPT2, GPR85,
XRCC1, UCN2, PLOD2, SOX4, RBM10, SLC3A2, IKBKG, FBN1, LPAR2, TAF15, POSTN, SPCS1, KRT8, SFN, CDH2, E2F3, TJP1, EIF4EBP2, WRN, SCAP, RELN, MOAP1, SOD3, SGK1, TBC1D10A,
SASS6, ROBO4, CSPG4, WNT3, CNTFR, ERCC6, BIRC7, NFKB1, POMP, GSTM1, EIF4G1, CDKN2B, CREG1, PTP4A1, IL15, RNF10, AFDN, PPARGC1B, ITGA6, NRXN1, FCAR, CEP164, ADAM8, PAEP, TRADD,
CDKN1A, DOK1, KLRK1, NOTCH1, WWOX, BHMT, ITGA1, IGF2BP3, ABCA7, HMGA2, SLC2A3, MSMB, AGER, KLK12, DSEL, MIP, WIPF1, AGMAT, UGT1A10, CXCL10, LEF1, MIR199A1, DHX29, CRB2, GP1BB,
EDIL3, SOX9, GLTP, SYMPK, HNF4A, UBE2S, ELN, CHD1L, FAM110C, FTL, ARG1, PCNT, DHFR2, RAPGEF6, OSM, TGFBR2, SLC12A6, TAF9, ITGB3, BIRC5, PARD3B, NOG, BOLL, AMBN, TUG1,
SNF8, PCBP2, SEMA3C, DCBLD2, EGFL7, VAPB, HSF4, CMA1, HRAS, C4BPA, TTR, AURKC, YBX1, TCEA1, WNK4, EPAS1, COX17, DNAJB4, MLN, HSP90AA1, LIF, CCN2, RPRD1B, RRM1, GOLGA4,
SPATA16, GPR65, HIPK1, KCNV2, CTSG, ADAMTS13, B2M, CBX4, CYP1A2, SLC6A3, RAC1, MAPRE2, CBL, SIRT6, JAK2, TEK, HOXB4, FGFR1, CD28, ATP7A, IGHE, IGKC, FGD4, GDF6, AGGF1,
XAF1, WNT2, DLG1, SMARCE1, MIR130A, IL5, GMNN, EFNA5, FMN1, CYTH3, RALBP1, CAMSAP1, GRIN3B, CASP9, S100A12, SP3, CYP3A5, PDCD6IP, UBB, MIR200C, MYLK3, P2RY2, PSTPIP1, CD38, UGDH,
RHOC, RBM8A, HCFC1, GLS2, RIPK1, BGLAP, RAD51AP1, FES, F3, TACC3, CCNT1, PRKCE, CYP7A1, MAP3K12, RHOG, WIPI1, DNMT3L, MAP3K10, ESR2, ARID1B, NFYC, CLDN7, PKP1, IL21, MADCAM1,
RET, MET, TRPM2, TNC, HDAC7, RETN, DGKZ, GNAI2, DKK1, DNAJB12, CORT, SYNRG, TRPM7, CRP, ATRX, RNASET2, CYP3A4, PBX1, PRSS8, SETDB1, RPS6KA1, P2RX4, KL, PRDM2, DDX46,
MTMR3, APOB, TRRAP, EZR, CERK, CYB5A, GABBR2, TNFRSF11A, GYPC, HLA-B, DOCK1, PSENEN, SIAH1, MIR214, F2RL1, EEF1A2, SRRT, ABCC11, PTP4A2, SCGB1A1, CNBP, ENG, TTBK2, PNPLA4, ZNF365,
NLRP10, TOP3A, CST3, MYBBP1A, NOTCH2, MAPRE3, BCL6, AGAP1, MAML2, LPL, FIG4, ELP1, TFRC, GDF2, COPS5, PPP1R12A, ICAM2, IL3, TRAF1, ADM, PLIN2, HAVCR2, PRKD3, ISL1, PTGS1,
TLR2, GAB1, BCAR4, SRF, SOD1, SPATA31A7, CCL21, FXYD1, MIR508, DDX17, RNF40, UXT, CHRD, MC1R, PTGDR, ABCG1, SOX5, CLPB, ADAM15, ITGB4, NTN1, SORT1, RECK, NCK2, MAP2K4,
ATG3, CD55, FBLN5, VRK1, TNFSF11, CP, MIR224, EHMT1, LEPR, LST1, TNRC6A, POMT1, IL10, KLK3, ITGAM, GSN, WASF1, BRCC3, C1GALT1C1, FYB1, PRAM1, RNF167, PTN, IRF9, SYNC,
MAPK13, SNX3, ALOX15, MBD1, MMAB, CDK8, PRF1, CRYAB, NCOR2, TYR, IRF3, NOX4, G6PC3, CEP63, SLC16A7, LCT, LGALS9, E2F1, NPPC, PGF, ENTPD1, PIK3R1, VCAM1, CDCP1, CFB,
GPNMB, ANKRD1, TMEM114, FZR1, CEBPA, OLR1, CEP57, PIN1, ZBED6, ESAM, SKP2, IFNA1, CDK2, GFAP, MPO, HMMR, LBP, RIPK2, JMJD1C, COMP, SYNCRIP, IL20, NAT1, CDKN1B, TDO2,
VIPR2, ITGAX, DNAJA1, MMP20, FLOT2, FNBP1, FBXL3, MIR206, NR4A2, H2BC12, ACAT1, ACVR2B, MIR340, HERC1, MIR148A, F2R, SERPINA3, SPRY2, PTGFR, SYNGAP1, DIAPH3, SNCAIP, KIF23, WTAP, CDK6,
PRPF3, CASP1, AKAP12, VCAN, TOP2B, LRP1, REG4, ODC1, CDC45, PPP1R26, HERC2, SAMHD1, RASA4, DPYSL2, SLC22A4, ZNF804A, MPDZ, CD5L, A2M, HEXIM1, LEP, GALT, KCNQ1, DNAJB6, ATG9A,
PSEN2, ABCC2, ITGA4, RCAN1, GPAA1, MIR182, CEP192, HGS, TIMP1, CYP2C8, CRYBB2, DDR2, CCL5, PDE3A, CHRM3, HDAC3, MPL, PARD6A, TNFSF10, CAV1, TNFAIP3, ADAM17, ZIC3, GIPC1, FGFRL1,
TP53, KALRN, PTGES, LMNA, MAP3K11, ACVR2A, LCP2, CSTB, PTGER4, DOCK7, ST18, SEPTIN12, FADD, APOL1, CLDN5, KCNK9, TMPO, MIR191, ADRA2B, TAF1C, ACE, STAT2, ANTXR1, RASSF7, FBLN1,
SLC9A3, KDR, ANXA6, PPP6C, ALX4, NPC2, NUCB1, CREBBP, TFR2, PARK7, MYO10, FLT1, EIF3C, TNR, PTPN11, CSF3, MIR27A, ABCG2, RAE1, ETS1, ITGA2B, PLEC, DCN, PICALM, SLC12A3,
QPCT, RAB1B, SMPD2, ARRB1, HDAC1, SKP1, NEK10, DEFB4A, GDPD1, RHPN2, MYBL2, MSL1, EMILIN1, GFRA1, CUL5, MDFIC, H4C16, PTX3, BRD4, CAND1, RBP4, DNAJC10, CHD8, AMOT, NEDD1,
BECN1, CD4, EPHB4, P2RY1, DHX16, SNAPC2, WASF2, BGN, SLC34A3, PRKCZ, DSPP, CASP8, IGFBP5, NR4A1, TGFB2, AIMP1, RB1, SERPINF1, TRPV3, NEDD8, RBPJ, UBE2K, TYRP1, SLC22A3, NAPA,
COL25A1, KIF4A, ARHGAP26, CERT1, ADAMTS15, PLG, KISS1R, STAU2, DDX1, CCS, SLC30A2, ITGAV, MSH5, CETP, SYNE2, PPP3CA, AQP5, NEK4, AJUBA, EGLN1, PLA2G10, PRDX4, KEAP1, MASP1, ABCE1,
LGR5, IL6ST, MAD2L1BP, HTR6, G3BP1, DNMT1, ADH5, SOX17, SPAG6, PI4KB, CKAP4, EWSR1, CSF2, ABI2, ATP2B4, INHA, GATA1, PRODH, ACTR3, LPAR1, GJB2, ZDHHC17, SCAMP2, MS4A2, GOSR2,
IL23R, H2AX, RNF32, KCNE1, GINS2, RAB40B, CCL27, NRIP1, STAT5B, NTRK3, SDC2, TWIST2, CLIP1, NLGN1, GGA2, HMGA1, EXT1, SLC6A4, IL13, SLC17A7, BCAR1, MMP14, NRP1, RBM5, MIRLET7A1,
KLF2, GLI3, C5AR2, AAMP, SFTPC, CDK14, INHBA, ANXA8, RBM25, MRTFA, KRT9, PCOLCE, LZTFL1, CXCL13, RASSF1, FASLG, CALCA, SNAP23, MAP2K2, TP53BP1, CD109, SOCS3, RUNX1, MAP1LC3A, RRAS,
PIAS3, SSBP1, CLTC, RICTOR, IGFALS, RAG1, HSPA8, MAL, MIR376C, KNG1, HNRNPF, MAD1L1, PTGS2, SASH1, REST, P2RX7, CXCL5, TET3, GLA, CDC25C, SCGN, DUOX2, USP22, UCHL1, FAM20A,
HAPLN1, JAG1, PML, MMAA, SORL1, NEFL, DLX5, PRDX1, HEXIM2, PAH, ARL2BP, JUN, TRPM6, CFP, CYP2B6, NHERF1, PPIL3, PEX19, BDNF, ADORA2A, IAPP, ANTXR2, ELL2, PRPF31, CRYAA,
NR1H3, RALB, GNAQ, CXCL2, LAMC1, CNN1, PTPRS, F5, SST, ZFYVE27, NR1H2, FOXG1, CD27, MIR155, MAP3K7, ECSCR, CEP55, VWF, FOS, ORC6, ABI1, LRP5, CHRM2, ERBB3, CD2,
ARHGEF18, SERPINC1, TIMP2, CHRNA3, MSH3, CECR2, PRKCI, PTPRD, GABRG2, DVL1, HMGCL, TNFSF13, IRAK1, CLDN1, PPARD, HNF1B, CXCL12, RAD51D, MSX2, SUV39H1, MIG7, NTRK2, NPHS1, AR, SELENOH,
POMT2, NFS1, ITGB1, CLIC4, BAG6, POLE, APOBR, NEWENTRY, ALOXE3
